cyp4f2
Homo sapiens, Harmonizome dataset GeneRIF Biological Term Annotations

cytochrome P450, family 4, subfamily F, polypeptide 2. This gene encodes a member of the cytochrome P450 superfamily of enzymes. The cytochrome P450 proteins are monooxygenases which catalyze many reactions involved in drug metabolism and synthesis of cholesterol, steroids and other lipids. This protein localizes to the endoplasmic reticulum. The enzyme starts the process of inactivating and degrading leukotriene B4, a potent mediator of inflammation. This gene is part of a cluster of cytochrome P450 genes on chromosome 19. Another member of this family, CYP4F11, is approximately 16 kb away. [provided by RefSeq, Jul 2008] (NCBI Entrez Gene Database, 8529)

Set type: biological term
Association: gene-biological term associations from literature-supported statements describing functions of genes
Measurement: association by literature curation

Genes (15):
ABCB1, CALU, CYP2C9, CYP3A4, CYP4A11, CYP4F11, CYP4F12, CYP4F2, CYP4F3, EPHX1, F5, GGCX, NQO1, SREBF2, VKORC1
